# prkcq

Organism: Homo sapiens
Source: Harmonizome dataset GeneRIF Biological Term Annotations
Set type: biological term
Association: gene-biological term associations from literature-supported statements describing functions of genes
Measurement: association by literature curation

protein kinase C, theta. Protein kinase C (PKC) is a family of serine- and threonine-specific protein kinases that can be activated by calcium and the second messenger diacylglycerol. PKC family members phosphorylate a wide variety of protein targets and are known to be involved in diverse cellular signaling pathways. PKC family members also serve as major receptors for phorbol esters, a class of tumor promoters. Each member of the PKC family has a specific expression profile and is believed to play a distinct role. The protein encoded by this gene is one of the PKC family members. It is a calcium-independent and phospholipid-dependent protein kinase. This kinase is important for T-cell activation. It is required for the activation of the transcription factors NF-kappaB and AP-1, and may link the T cell receptor (TCR) signaling complex to the activation of the transcription factors. [provided by RefSeq, Jul 2008] (NCBI Entrez Gene Database, 5588)

Genes (2):
- PRKCQ (protein kinase C theta)
- RUNX1 (RUNX family transcription factor 1)
